negative regulation of appetite
Homo sapiens, Gene Ontology annotations

Any process that reduces appetite.

Identifier: GO:0032099
Synonyms: down regulation of appetite; down-regulation of appetite; downregulation of appetite
Parent terms: is a negative regulation of response to food; is a regulation of appetite
Child terms with annotated genes: negative regulation of appetite by leptin-mediated signaling pathway (4)
Aspect: biological process
Evidence codes: IBA biological aspect of ancestor; IDA direct assay; IEA electronic annotation; IMP mutant phenotype; ISS sequence or structural similarity; TAS traceable author statement

Genes annotated directly (8):
- ADCY3 (adenylate cyclase 3): involved in, IDA PMID:29311635
- CARTPT (CART prepropeptide): involved in, TAS PMID:11478874; IEA; ISS; IBA
- GDF15 (growth differentiation factor 15): involved in, IDA PMID:31875646; IDA PMID:38092039; IBA; IEA
- GHSR (growth hormone secretagogue receptor): involved in, IEA
- MC4R (melanocortin 4 receptor): involved in, IMP PMID:12588803; IDA PMID:29311635
- NPFF (neuropeptide FF-amide peptide precursor): involved in, IEA
- POMC (proopiomelanocortin): involved in, IDA PMID:14764818
- SPX (spexin hormone): involved in, ISS

Genes annotated directly: involved in, ISS; IEA (6):
- GFRAL (GDNF family receptor alpha like)
- GPR45 (G protein-coupled receptor 45)
- LEP (leptin)
- NENF (neudesin neurotrophic factor)
- PPARA (peroxisome proliferator activated receptor alpha)
- UCN (urocortin)

Further genes annotated to more specific terms (3):
- BBS4 (Bardet-Biedl syndrome 4)
- BBS2 (Bardet-Biedl syndrome 2)
- MKKS (MKKS centrosomal shuttling protein)
